# telomerase RNA localization to Cajal body

Organism: Homo sapiens
Source: Harmonizome dataset GO Biological Process Annotations 2025
Set type: biological process
Association: gene-biological process associations from curated gene annotations
Measurement: association by literature curation

Genes (7):
- NAF1 (nuclear assembly factor 1 ribonucleoprotein)
- NHP2 (NHP2 ribonucleoprotein)
- NOP10 (NOP10 ribonucleoprotein)
- RUVBL1 (RuvB like AAA ATPase 1)
- RUVBL2 (RuvB like AAA ATPase 2)
- SHQ1 (SHQ1, H/ACA ribonucleoprotein assembly factor)
- WRAP53 (WD repeat containing antisense to TP53)

Link: http://amigo.geneontology.org/amigo/term/GO:0090671
